heparan sulfate proteoglycan biosynthetic process (GO:0015012)
Drosophila melanogaster, FlyEnrichr library GO Biological Process GeneRIF

Set type: genes linked to the term through PubMed papers that mention both

Genes (13):
bnl Cow dally dlp dpp Dsor1 Hs3st-A Hs3st-B htl RasGAP1 SPARC Sulf1 wg
